Disease: nephrotic syndrome type 1
Species: Rattus norvegicus
Database: Rat Genome Database disease ontology annotations
Description: A familial nephrotic syndrome characterized by prenatal onset of massive proteinuria followed by steroid resistant renal disease that has material basis in homozygous or compound heterozygous mutation in the NPHS1 gene on chromosome 19q13.
Identifier: DOID:0080390
Synonyms: congenital nephrosis 1, Finnish type; Congenital nephrotic syndrome 1; Congenital nephrotic syndrome, Finnish type; Finnish congenital nephrosis; Finnish congenital nephrotic syndrome; idiopathic nephrotic syndrome
Parent terms: is a autosomal recessive disease; is a familial nephrotic syndrome
Evidence codes: ISO sequence orthology

Genes annotated directly (12):
- Alg1 (ALG1, chitobiosyldiphosphodolichol beta-mannosyltransferase): ISO from ClinVar PMID:25741868
- Arhgdia (Rho GDP dissociation inhibitor alpha): ISO from ClinVar PMID:25741868
- Axdnd1 (axonemal dynein light chain domain containing 1): ISO from ClinVar PMID:11805166
- Ccl11 (C-C motif chemokine ligand 11): ISO PMID:9892814
- Fat1 (FAT atypical cadherin 1): ISO from ClinVar
- Kirrel2 (kirre like nephrin family adhesion molecule 2): ISO from ClinVar PMID:11317351
- Nphs1 (NPHS1 adhesion molecule, nephrin): ISO PMID:11317351
- Nphs2 (NPHS2 stomatin family member, podocin): ISO from ClinVar PMID:10742096
- Plce1 (phospholipase C, epsilon 1): ISO from ClinVar PMID:25741868
- Spink1 (serine peptidase inhibitor, Kazal type 1): ISO from ClinVar PMID:10691414
- Ttc21b (tetratricopeptide repeat domain 21B): ISO from ClinVar
- Wt1 (WT1 transcription factor): ISO from ClinVar PMID:22099579
